Organism: Homo sapiens
Source: miEAA, NPInter mature

microRNAs (26):
- hsa-miR-214-3p
- hsa-miR-20a-3p
- hsa-miR-4257
- hsa-miR-135a-5p
- hsa-miR-635
- hsa-miR-3193
- hsa-miR-34c-3p
- hsa-miR-140-3p
- hsa-miR-1228-3p
- hsa-miR-544a
- hsa-miR-24-2-5p
- hsa-miR-379-3p
- hsa-miR-502-3p
- hsa-miR-3188
- hsa-miR-3171
- hsa-miR-15a-3p
- hsa-miR-513a-3p
- hsa-miR-499a-3p
- hsa-miR-1972
- hsa-miR-563
- hsa-miR-489-3p
- hsa-miR-135b-3p
- hsa-miR-603
- hsa-miR-3201
- hsa-miR-629-3p
- hsa-miR-501-3p

microRNA set: HHLA3
